Tgif2 (TGFB-induced factor homeobox 2)
Mus musculus, UniBind robust binding sites

Method: ChIP-seq peaks with a well-placed motif match, within 1000 bases of a transcription start site; from most of the collection's experiments

Genes with a site, most supported first (1060):
Atp6v1h, Ncoa2, Rdh10, Prim2, 1700001G17Rik, Imp4, Vma22, Arid5a, Actr1b, Vwa3b, Gm16894, Tpp2, Stat1, Akap19, Stk17b, Mars2, Boll, Plcl1, Bzw1, Ino80dos, Fastkd2, Mdh1b, Lancl1, Fn1, Apol7d,
ENSMUSG00000094050, Tns1, Rufy4, Ankzf1, Atg9a, Resp18, Dnpep, Stk11ip, Hjurp, Hes6, Per2, Asb1, Slco4c1, Panct2, Insig2, Gm37174, Mgat5, Dars1, Cxcr4, Pfkfb2, Gm29427, Slc45a3, Gm29103, Csrp1, Aspm,
Cryzl2, Dnm3, ENSMUSG00000066752, Dcaf6, Tmco1, Aim2, Sdccag8, Cep170, Desi2, Tfb2m, Cnst, Coq8a, Parp1, H3f3a, H3f3aos, Ephx1, Wdr26, Dusp10, 1700056E22Rik, Rab3gap2, D730003I15Rik, Slc30a1, Traf5, Gm26879, A130010J15Rik,
Ulbp1, Pcmt1, Sash1, Adgb, Utrn, Ltv1, Tnfaip3, Myb, Stx7, Epb41l2, ENSMUSG00000111950, Tspyl1, Tube1, Fam229b, Fig4, Ak9, Cep57l1, Sesn1, Ostm1, Micu1, Ddit4, Kifbp, ENSMUSG00000105203, Ddx21, Gm47257,
Slc25a16, Hnrnph3, Pbld2, Herc4, ENSMUSG00000045391, ENSMUSG00000037747, Cisd1, Specc1l, Derl3, LOC139637955, Lss, Pfkl, Pwp2, Trappc10, Ap3d1, Slc39a3, Pias4, BC025920, Zfp873, Zfp938, Hcfc2, Tcp11l2, Ric8b, Eea1, Gm48427,
Gm33782, Tmtc2, Gm15663, Osbpl8, Gm47972, Kif5a, Mbd6, ENSMUSG00000092593, Mars1, ENSMUSG00000098057, Gli1, Cdk2, 4921536K21Rik, Dusp18, Slc35e4, Rnf215, Ap1b1, Urgcp, Spred2, Fam161a, Papolg, ENSMUSG00000084769, Ppp4r3b, Sptbn1, Stc2,
4930524B15Rik, Mat2b, Nudcd2, Hmmr, Cyfip2, Sowaha, ENSMUSG00000054450, Anxa6, Cops3, Hs3st3a1, Elac2, Myocd, Zkscan6, Borcs6, ENSMUSG00000072809, Per1, Mink1, Txndc17, 4933427D14Rik, Gm57849, Spns2, Ankfy1, Zzef1, Cyb5d2, Camkk1,
Tax1bp3, Emc6, Ctns, Shpk, Pafah1b1, Mir22hg, Slc43a2, ENSMUSG00000109715, Vps53, Myo18a, Atad5, Synrg, Usp32, Bcas3, Tubd1, Rps6kb1, Ska2, Prr11, Mks1, Vezf1, Gm15892, Mrps23, Hlf, Ankrd40, Atp5mc1,
Pnpo, Mrpl45, Cwc25, Fbxo47, Gm11630, Jup, Psmc3ip, Bloodlinc, Hexim2, Plekhm1, Ftsj3, Psmc5, Cep95, Ddx5, Helz, ENSMUSG00000059706, Cog1, Btbd17, Kctd2, Atp5pd, Smim5, Unk, Acox1, Ten1, Gm11732,
Tmc8, Pgs1, Usp36, Myadml2, Myadml2os, Gps1, Rfng, Narf, Fn3k, Rab10os, Kif3c, Ncoa1, Lpin1, Gm36495, Gm49330, Gm48667, Kidins220, ENSMUSG00000113774, Etv1, Pnpla8, Gm47096, Nova1, Strn3, Ap4s1, Baz1a,
Gm20403, Slc25a21, Fbxo33, Lrr1, ENSMUSG00000099250, ENSMUSG00000105145, ENSMUSG00000105398, Timm9, 2700049A03Rik, Lrrc9, Gm26709, Rab15, Max, Vti1b, Rdh11, Dpf3, Ptgr2, Zfp410, Gm47484, Fam161b, Coq6, Aldh6a1, Lin52, Isca2, Npc2,
Tmed8, Samd15, Nrxn3, Tshr, Cep128, ENSMUSG00000086689, Foxn3, Lyset, Moap1, Ubr7, Gm20604, Gon7, Gm28051, Otub2, Tunar, Cyp46a1, Ppp2r5c, Gm19605, Klf6, Idi1, Gm48574, Lgals8, ENSMUSG00000085603, Ripk1, Serpinb6a,
Tubb2b, Fars2, Lyrm4, ENSMUSG00000100071, Gfod1, Iars1, ENSMUSG00000091383, ENSMUSG00000106200, Sptlc1, Cltb, Sncb, Ercc6l2, Zfp367, Gm47513, Zfp458, Exoc3, Cast, Ssbp2, Fam151b, Poc5, Mast4, Trappc13, Trim23, Shld3, Depdc1b,
ENSMUSG00000090358, Ndufs4, Pxk, Il3ra, Ngly1, Oxsm, Top2b, Gm48163, Ube2e2, Gm26660, Selenok, Uqcc5, Ncoa4, Cdhr1, Gmfb, Ap5m1, Exoc5, Haus4, Ppp1r3e, Ap1g2, Carmil3, Nup58, Mtmr6, Tnfrsf19, ENSMUSG00000115627,
Dleu2, ENSMUSG00000102151, Rnaseh2b, Mir124a-1, Mir3078, Trim35, 1700001G11Rik, Rb1, Mycbp2, Gpr180, Dnajc3, ENSMUSG00000115127, Ubr5, Dscc1, Zhx1, Gm29394, Fbxo32, Gm15943, Adcy8, Vps28, C030006K11Rik, Zfp647, 1110038F14Rik, Gm35933, Txn2,
Ift27, Gm49694, Tst, Mpst, Gcat, Maff, Sun2, Gm16576, Rpl3, ENSMUSG00000105167, Atf4, Rbx1, Tef, Ccdc134, Wbp2nl, Smdt1, Tcf20, Cntn1, 4833422M21Rik, Slc38a4, Asb8, Tuba1a, Gm49450, Gm9918, Glyr1,
Ubn1, Sec14l5, Alg1, Hapstr1, Clec16a, Zc3h7a, Gspt1, Mir1945, Cebpd, 2610318N02Rik, Mir130b, Mir301b, Fam131a, Ephb3, Tmem41a, Dnajb11, Tbccd1, Rfc4, ENSMUSG00000116733, 9030404E10Rik, Nrros, Pcyt1a, Eaf2, Golgb1, Gm49599,
Naa50, Atp6v1a, Dppa2, ENSMUSG00000022639, Tbc1d23, Epha3, Zfp654, Ltn1, Urb1, A930006K02Rik, Gm49626, Gm49625, Tfb1m, 1700102H20Rik, Tulp4, T2, Tcte2, Afdn, Gm49936, Gm5091, Tbp, Psmb1, Chd1, Lnpep, Zfp54,
Pdpk1, Abca3, Ndufb10, Hagh, Fahd1, Ciao3, Atp6v0e, Tcp11, Gm50238, ENSMUSG00000002250, Fkbp5, Cdkn1a, ENSMUSG00000117050, Slc37a1, ENSMUSG00000118295, Wiz, Cyp4f39, Cd320, ENSMUSG00000092512, AA388235, Ppt2, Gm20460, Neu1, Vars1, Cchcr1,
Tcf19, Gnl1, Prr3, H2-T24, Polh, Xpo5, Srf, Trerf1, Ccnd3, Tfeb, Tbc1d5, Ebi3, Hdgfl2, Fem1a, Ndufa11, Vmac, Yipf4, Gm26124, Heatr5b, Gpatch11, Thada, Foxn2, Arhgap12, Esco1, Mapre2,
Sft2d3, Nme5, Cdc25c, ENSMUSG00000097755, Hars1, Hars2, Rnf14, Nr3c1, Arhgef37, Fbxo38, Spink10, Sec11c, Ccbe1, Gm15958, ENSMUSG00000088144, Smad7, Gm20544, Ark2c, Atp5f1a, Haus1, ENSMUSG00000089744, Ppp6r3, Chka, Ndufv1, Rps6kb2,
Pcx, Rbm4, Yif1a, Snx32, Pola2, Syvn1, Atg2a, Men1, Esrra, Rcor2, Lgals12, Wdr74, Bscl2, Ms4a13, 4930526L06Rik, Patl1, Osbp, Apba1, Plpp6, Spata6l, Ranbp6, Pank1, Cep55, ENSMUSG00000069554, Rrp12,
Avpi1, Actr1a, Slk, Xpnpep1, 4833407H14Rik, Smc3, Atp5f1c, Kin, Ankrd16, Fbh1, Mindy3, Mllt10, 4921504E06Rik, Gpr158, Pdss1, ENSMUSG00000069136, Pnpla7, Mrpl41, Npdc1, Tsc1, Med27, Gle1, Tbc1d13, Kyat1, Miga2,
BC005624, Usp20, Ttll11, Golga1, Cobll1, ENSMUSG00000086881, Slc25a12, Atf2, Lnpk, ENSMUSG00000087205, Ift70a2, Madd, Arhgap1, Zfp408, Alkbh3, Commd9, Lgr4, Fmn1, Eif2ak4, Rpusd2, Rmdn3, Ino80, AV039307, Ttbk2, Serf2,
Mfap1b, Wdr76, Mfap1a, Galk2, Stard7, ENSMUSG00000103957, Ckap2l, Gm14023, Mrps26, 4930473A02Rik, 5330413P13Rik, Bfsp1, Kiz, Apmap, Tbc1d20, Tpx2, Ttll9, Xkr7, ENSMUSG00000079001, Acss2, Rbm39, Cnbd2, Scand1, Ctnnbl1, Dhx35,
Zhx3, Ctsa, Neurl2, Ncoa5, Snai1, Zfp217, Osbpl2, Gid8, Nkain4, Gm14341, Ndufb5, Mrpl47, Atp11b, Hspa4l, Mfsd8, Abhd18, Gm2011, 6430590A07Rik, D3Ertd751e, Sclt1, Elf2, Ufm1, Pfn2, Serp1, Eif2a,
ENSMUSG00000106553, Mef2d, Slc25a44, Adam15, Gm15417, Chrnb2, Ube2q1, 4632404H12Rik, Atp8b2, Vps72, Sema6c, Cdc42se1, Ankrd35, Slc22a15, Lrig2, ENSMUSG00000105659, Lrif1, Gstm4, Sypl2, ENSMUSG00000105961, Tmem167b, Wdr47, Sass6, Trmt13, Usp53,
Ugt8a, Pitx2, Lamtor3, Gm43689, Dapp1, Pdlim5, Pkn2, 9530052C20Rik, Gm43646, Trp53inp1, Tmem67, Pip4p2, Casp8ap2, Fam219a, Dnai1, Dctn3, Atosb, ENSMUSG00000096974, Tbc1d2, Frrs1l, Snx30, Slc31a1, Fkbp15, Megf9, Mllt3,
Gm12631, Sgip1, Cimap2, Ssbp3, Tmem59, Tceanc2, Glis1, ENSMUSG00000092723, Nrdc, Faf1, Cmpk1, Gm24045, Urod, Hectd3, Atp6v0b, Foxj3, Frg2f1, Cited4, Col9a2, Ndufs5, Rragc, Gm12905, ENSMUSG00000084757, Zmym6, ENSMUSG00000082468,
Ccdc28b, Tinagl1, Epb41, ENSMUSG00000070717, Sesn2, Gm12981, ENSMUSG00000081647, Ahdc1, Lin28a, Stmn1, ENSMUSG00000092812, Maco1, Syf2, Gm12982, ENSMUSG00000085002, Ephb2, Ddost, Micos10, ENSMUSG00000092909, Gm52956, ENSMUSG00000103366, Zbtb17, Dnajc16, Mthfr, Clcn6,
Srm, Dffa, Vamp3, Zbtb48, Atad3a, Atad3aos, Acap3, Pusl1, Rundc3b, Kmt2c, 1700096K18Rik, 9530036O11Rik, Preb, Slc5a6, Atraid, Mxd4, Dhx15, 9230114K14Rik, Sepsecs, Tbc1d19, Kctd8, ENSMUSG00000093129, Scfd2, Polr2b, Noa1,
Adamts3, Rchy1, Thap6, Ccdc158, Shroom3, Ccng2, ENSMUSG00000089809, Pigg, Gm43081, Idua, Pgam5, Sgsm1, Ficd, Ankrd13a, 4930515G01Rik, Coq5, Dynll1, ENSMUSG00000086368, Bicdl1, Spring1, Rnft2, Ddx54, Rita1, Hectd4, Naa25,
Hvcn1, Fam216a, Gpn3, AI480526, Vps33a, Abcb9, Kmt5a, Atp6v0a2, Slc15a4, Gm43474, Fzd10os, Fzd10, Chchd2l2, Kctd7, Gtf2i, Limk1, Bcl7b, Ift22, Plod3, Znhit1, Zfp68, Gm42815, Dnaaf5, Mafk, Aimp2,
ENSMUSG00000079109, Ccz1, Baiap2l1, Dmrt1i, Dync1i1, Ing3, Gpr37, Exoc4, Skap2, Gm44077, Hoxa4, ENSMUSG00000102373, Scrn1, Abcg2, Eif2ak3, Tmem150a, Mxd1, Tafa4, Arl6ip5, Foxp1, Fancd2os, Rad51ap1, Ferry3, Crebl2, Lockd,
Gprc5a, Pyroxd1, Recql, Golt1b, Etfrf1, Dnai7, Stk38l, Ppfibp1, AU018091, Myadm, Shisa7, Zfp28, Clcn4, Mir5620, Bbc3, Dact3, 9330104G04Rik, Fbxo46, Rtn2, Fosb, Polr1g, Gm16175, Pvr, ENSMUSG00000090075, Arhgef1,
Egln2, Snrpa, Actmap, Sptbn4, Blvrb, Pld3, 2310022A10Rik, Gmfg, Zfp790, Capns1, Gm26810, ENSMUSG00000109467, Aplp1, Nphs1, Kirrel2, Arhgap33, Gpatch1, Zfp819, Vrk3, Zfp473, Atf5, ENSMUSG00000074141, Nup62, Ptov1, Trpm4,
Snrnp70, Gtf2h1, Hps5, Nav2, Gm44627, Lysmd4, 1700112J16Rik, Polg, ENSMUSG00000108599, ENSMUSG00000108616, Zfp710, Sh3gl3, Gm45089, Fah, Tmem126b, Nars2, C230038L03Rik, Emsy, Uvrag, Gm45185, Inppl1, Tmem9b, 4930431P19Rik, Spns1, Aldoa,
Fimp1, Mylpf, Tbc1d10b, Lhpp, Fgfr2, Ctbp2, Edrf1, Mki67, 9430038I01Rik, Ifitm2, Gm45717, Sigirr, Tspan4, Polr2l, Chid1, Fadd, Tpcn2, Cars2, Ing1, Arhgef7, Kat6a, Adam9, Tm2d2, Nsd3, Rnf122,
Ubxn8, Fgf20, Mir7666, Lrp2bp, Ankrd37, Hpgd, ENSMUSG00000109930, Tmem192, Gm45242, Armc6, Sugp2, Pik3r2, ENSMUSG00000100691, Tpm4, Tom1, Gm45822, Elmod2, Vps35, Orc6, Chd9, Gm6658, Herpud1, Gm15890, Atp6v0d1, ENSMUSG00000104168,
Pard6a, Acd, Cyb5b, Ist1, Maf, Dynlrb2, Cmc2, Cenpn, Mlycd, Zdhhc7, A130014A01Rik, 6430548M08Rik, Slc7a5, ENSMUSG00000074052, Trappc2l, Galns, Tcf25, Gm10719, Cep126, Endod1, Mrpl4, Icam1, Pde4a, Yipf2, Timm29,
Spc24, Ecsit, Zfp810, Barx2, Pknox2, Hinfp, Hmbs, Ube4a, Pcsk7, Rnf214, ENSMUSG00000110864, Ncam1, 2310030G06Rik, Acat1, Hykk, Chrna5, Etfa, Pdcd7, Lactb, Rora, Ccpg1, Pierce2, Gm27211, Atosa, Leo1,
Mto1, Gm17324, Gm47430, Dop1a, Cyb5r4, Slc9a9, Clstn2, Armc8, Msl2, Pcbp4, Gm28959, Grm2, Rbm6, Camkv, Gm37974, Inka1, Ip6k1, 4930535L15Rik, Qars1, Ip6k2, Clasp2, Golga4, Csrnp1, ENSMUSG00000111639, Nktr,
1110059G10Rik, Kif15, Exosc7, Zdhhc3, Gripap1, Tbc1d25, Atp11c, Taf9b, Ribc1, Smc1a
